Organism: Homo sapiens
Source: miEAA, NPInter mature

microRNAs (25):
- hsa-miR-1202
- hsa-miR-1272
- hsa-miR-1305
- hsa-miR-1322
- hsa-miR-200b-3p
- hsa-miR-200c-3p
- hsa-miR-26a-1-3p
- hsa-miR-26a-2-3p
- hsa-miR-302f
- hsa-miR-3065-3p
- hsa-miR-3120-3p
- hsa-miR-3194-5p
- hsa-miR-338-3p
- hsa-miR-369-3p
- hsa-miR-4272
- hsa-miR-4317
- hsa-miR-488-3p
- hsa-miR-505-3p
- hsa-miR-580-3p
- hsa-miR-590-3p
- hsa-miR-615-3p
- hsa-miR-630
- hsa-miR-634
- hsa-miR-655-3p
- hsa-miR-671-3p

microRNA set: OSBPL11
